Organism: Homo sapiens
Source: Harmonizome
Chemical ligand-receptor interactions curated by experts

HMGCR ((3R 5S 6E)-7-[2-(4-fluorophenyl)-4-(3-phenylpentan-3-yl)phenyl]-3 5-dihydroxyhept-6-enoate)
PTH1R ([Tyr34]PTH-(3-34)-NH2 (human))
GGPS1 ([1 3-bis(2 4-dichlorophenyl)-2-phosphonopropan-2-yl]phosphonic acid)
ADRA1D (amidephrine)
FDFT1 (methyl 4-[4-(2-{3-hydroxy-1-azabicyclo[2.2.2]octan-3-yl}ethynyl)-3-(prop-2-en-1-yl)phenyl]butanoate)
HMGCR ((3R 5R)-7-[4-(4-fluorophenyl)-5-methyl-1-phenyl-2-(propan-2-yl)-1H-pyrrol-3-yl]-3 5-dihydroxyheptanoate)
FDFT1 (YM-75440)
P2RY6 (3-phenacyl-UDP)
SUCNR1 (N-[{3-(3-trifluoromethyl-4-fluorophenyl)isoxazol-5-yl}methyl]-4-([1 8]naphthyridin-2-yl)butyramide)
SLC15A3, SLC15A4, SLC38A5 ([3H]histidine)
GNRHR ([Trp8]GnRH)
BDKRB1 ([des-Arg11]T-kinin)
SSTR2, SSTR3, SSTR5 ([111In 90Y]DOTA-LAN)
SCTR ([(CH2NH)4 5]secretin)
CNR1, CNR2, GPR55 ([3H]CP55940)
CACNA1A, CACNA1B (ω-conotoxin CVID)
TBXA2R ([3H]S-145)
TACR3 ([125I][MePhe7]NKB)
CCKBR ([125I]gastrin)
GHRHR ([Ac-Tyr1 D-Arg2]GHRH-(1-29)-NH2 (human))
HMGCR ((3R 5S 6E)-7-[2 4-bis(4-fluorophenyl)-5-(propan-2-yl)-1H-imidazol-1-yl]-3 5-dihydroxyhept-6-enoate)
PPARG, TRPM3 (pioglitazone; A member of the class of thiazolidenediones that is 1,3-thiazolidine-2,4-dione substituted by a benzyl group at position 5 which in turn is substituted by a 2-(5-ethylpyridin-2-yl)ethoxy group at position 4 of the phenyl ring. It exhibits hypoglycemic activity. (Chemical Entities of Biological Interest Ontology, CHEBI_8228))
CCR7 ([125I]CCL19)
BDKRB1 (Ac-Lys-[MeAla6 Leu8 des-Arg9]bradykinin)
GNRHR ([Gln8]GnRH)
PTH1R ([Nle8 18 Tyr34]PTH-(3-34)-NH2 (bovine))
EDNRA ([125I]sarafotoxin S6b)
BDKRB2 ([Hyp3 Tyr(Me)8]BK)
PTGDR2 (13 14-dihydro-15-keto-PGD2)
TACR1 ([3H]SP (human mouse rat))

Collection: Guide to Pharmacology Chemical Ligands of Receptors
